microRNA set: positive regulation of cell proliferation involved in heart morphogenesis (GO:2000138)
Species: Rattus norvegicus
Database: miEAA, GO Annotations indirect mature

microRNAs (1):
- rno-miR-101a-3p
